Organism: Homo sapiens
Source: Harmonizome dataset NURSA Protein Complexes
Set type: protein complex
Association: protein-protein complex associations by identification of protein in complex recovered using IP-MS
Measurement: protein complex by immuno-precipitation followed by mass spectrometry

Genes (554):
AARS1, ACACA, ACLY, ACTA1, ACTB, ACTBL2, ACTC1, ACTG1, ACTG2, ACTL6A, ACTN4, AHCTF1, AHCY, AHNAK, AHSA1, ALDOA, ALYREF, AMPD2, ANKRD28, ANKRD52, ANP32A, ANXA1, ANXA2, ANXA3, ANXA5,
AP2A1, AP2B1, AP3S1, APEH, ARF1, ARHGDIA, ARHGEF2, ARID2, ARPC4, ASNS, ASS1, ATP6AP2, ATP6V1E1, BABAM2, BAG2, BAG6, BAX, BCL7C, BLVRB, BPTF, BRD7, BRIX1, BZW1, C19orf47, CAD,
CALU, CAND1, CAPG, CAPNS1, CAPRIN1, CAPZB, CCAR2, CCT2, CCT3, CCT4, CCT5, CCT6A, CCT7, CCT8, CDC5L, CEP170, CFL1, CHD4, CHD8, CKB, CLASP1, CLIC1, CLTC, CNOT1, CNOT3,
COIL, COLGALT1, COPS4, COPZ1, CRBN, CRTC3, CSE1L, CSTA, CUL4A, CYP24A1, DAPK3, DAZAP1, DCD, DDB1, DDX17, DDX19A, DDX21, DDX23, DDX3Y, DDX5, DDX50, DDX52, DGKG, DHX15, DHX9,
DIAPH1, DIAPH3, DIDO1, DKC1, DLAT, DLGAP4, DLST, DNAJA1, DNM1L, DNM2, DSG1, DSP, DUSP9, DYNC1H1, EBNA1BP2, EEF1A1, EEF1A2, EEF1B2, EEF1B2P3, EEF1D, EEF1G, EEF2, EFTUD2, EIF2S1, EIF3B,
EIF3L, EIF4A1, EIF4A2, EIF4A3, EIF4G1, EIF6, ELAVL1, ELOB, EMG1, ENO1, ENO3, EP400, EPB41L2, EPRS1, ERC1, ERP29, ETV6, EWSR1, EXOSC10, EXOSC2, EXOSC6, EXOSC7, FASN, FBL, FDPS,
FEN1, FILIP1, FIP1L1, FLNA, FLNB, FNDC11, FUS, G3BP1, GANAB, GAPDH, GARS1, GART, GATAD2B, GCC1, GCN1, GPI, GTF2I, GTF3C2, GTPBP1, H1-1, H1-10, H1-3, H2AC8, H2BC10, HCFC1,
HDAC2, HDGF, HNRNPA1, HNRNPA2B1, HNRNPAB, HNRNPC, HNRNPD, HNRNPF, HNRNPH2, HNRNPK, HNRNPM, HNRNPR, HNRNPU, HRNR, HSD17B10, HSP90AA1, HSP90AB1, HSP90B1, HSPA1B, HSPA1L, HSPA4, HSPA5, HSPA6, HSPA8, HSPA9,
HSPB1, HSPD1, HSPH1, IGFBP3, ILF2, INTS4, IPO5, IPO7, IQGAP1, JUP, KARS1, KCTD20, KHDRBS1, KIF11, KIF23, KPNA1, KPNA2, KPNB1, LARS1, LAS1L, LASP1, LDHA, LDHB, LGALS3, LMNA,
LUZP1, MAD1L1, MAGED2, MAP2K2, MAP2K7, MARS1, MATR3, MCM2, MCM3, MCM4, MCM5, MCM6, MCM7, MDC1, MDH1, MKI67, MMS19, MSH6, MSN, MTA2, MTCL1, MTHFD1, MYH9, MYL6, MYL9,
MYO1F, NACA, NAP1L1, NAP1L4, NAT10, NCOA5, NCOR1, NDRG1, NFRKB, NHP2, NIBAN2, NME1, NOLC1, NONO, NOP2, NOP56, NOP58, NPM1, NSUN2, NUCLEOLIN, NUDC, NUDT5, NUMA1, NUP133, NUP153,
NUP155, OXSR1, P4HB, PABPC1, PAICS, PARK7, PARP1, PATL1, PAXIP1, PBRM1, PCBP1, PCBP2, PCMT1, PCMTD1, PCMTD2, PCNA, PDCD10, PDCD11, PDCD6IP, PDIA6, PDS5A, PDXDC1, PEBP1, PFDN2, PFKL,
PFKP, PFN1, PGAM1, PGD, PGK1, PHF10, PHF8, PHGDH, PKM, PLEC, PLIN3, PLOD1, PLOD3, PNO1, POLD1, POLDIP3, POLR1A, POLR1C, POLR3B, POP1, PPIA, PPIB, PPP1R12A, PPP2CA, PPP6C,
PPP6R3, PRDX1, PRDX2, PRDX3, PRDX4, PRDX6, PRKCSH, PRKDC, PRMT1, PRPF19, PRPF40A, PRPF8, PRRC2C, PSAT1, PSMA2, PSMA4, PSMA5, PSMA6, PSMA8, PSMB1, PSMB2, PSMB3, PSMB4, PSMB5, PSMB6,
PSMC1, PSMC5, PSMC6, PSMD14, PSMD3, PSMD7, PSME3, PSPC1, PSTPIP1, PTBP1, PUF60, PUM1, PWP2, QARS, QKI, RAB10, RAB11A, RAB14, RAB1B, RAB5C, RACGAP1, RAN, RARS1, RAVER1, RBBP4,
RBBP7, RBM10, RBM15, RBM25, RBM39, RBM4, RBMXL1, RCN1, RCOR1, RFC1, RFC2, RFC3, RFC4, RFC5, RGS5, RIF1, RNH1, RPL10, RPL10A, RPL11, RPL12, RPL13, RPL14, RPL17P39, RPL18,
RPL18P4, RPL19, RPL21, RPL22, RPL23, RPL23A, RPL24, RPL26, RPL26L1, RPL27, RPL27A, RPL28, RPL29, RPL3, RPL31, RPL35, RPL38, RPL4, RPL6, RPL7, RPL7A, RPL8, RPL9, RPLP0, RPLP1,
RPLP2, RPRD2, RPS11, RPS13, RPS14, RPS15, RPS16, RPS17, RPS2, RPS23, RPS24, RPS25, RPS27A, RPS3, RPS3A, RPS4X, RPS4Y1, RPS6, RPS7, RPS8, RPS9, RPSA, RRM2, RRN3, RUVBL1,
RUVBL2, RXRB, S100A11, S100A9, SAMHD1, SAR1B, SCAF4, SEC16A, SEPTIN2, SEPTIN9, SERPINB1, SERPINB6, SET, SF3B3, SFN, SFPQ, SIRAL1, SMARCA1, SMARCA2, SMARCA4, SMARCB1, SMARCC1, SMARCC2, SMARCD1, SMARCD2,
SMARCE1, SMC1A, SMC3, SND1, SNRNP200, SNRPA, SNRPD2, SNRPE, SNX1, SP1, SPTBN1, SRP14, STIP1, SUPT6H, SYMPK, SYNCRIP, TAGLN2, TAGLN3, TALDO1, TARDBP, TARS1, TBL3, TCP1, TFAP2A, THOC6,
TKFC, TKT, TMPO, TOP1, TOP2A, TOP2B, TPI1, TPM2, TPM3, TPM4, TRIM28, TRIP13, TRRAP, TTN, TUBA1B, TUBA1C, TUBA3E, TUBB, TUBB2A, TUBB3, TUBB4B, TUBB6, TUBGCP2, U2AF1, U2AF2,
UBA1, UBAP2L, USP39, VARS1, VCP, VIM, VPS35, WDR36, WIZ, WNK1, WNK2, WNK3, WNK4, XPO1, XPO7, XRCC6, YARS1, YBX1, YEATS2, YKT6, YWHAB, YWHAE, YWHAG, YWHAH, YWHAQ,
YWHAZ, ZBTB26, ZFC3H1, ZNF148

Gene list: BL5941 (WNK1)
